Organism: Homo sapiens
Source: GeneSigDB
Tissue: Breast
Study organism: Human
Platform: Custom cDNA Array
Source paper: PMID 17069663, Table21

Genes (26):
- ACTN1 (actinin alpha 1)
- ADM (adrenomedullin)
- APC2 (APC regulator of Wnt signaling pathway 2)
- ARF1 (ARF GTPase 1)
- COL1A1 (collagen type I alpha 1 chain)
- DAPK3 (death associated protein kinase 3)
- DHX34 (DExH-box helicase 34)
- DRAP1 (DR1 associated protein 1)
- EIF4G1 (eukaryotic translation initiation factor 4 gamma 1)
- FBXL15 (F-box and leucine rich repeat protein 15)
- GABRD (gamma-aminobutyric acid type A receptor subunit delta)
- GNB2 (G protein subunit beta 2)
- HSPA1L (heat shock protein family A (Hsp70) member 1 like)
- IQGAP1 (IQ motif containing GTPase activating protein 1)
- KCTD5 (potassium channel tetramerization domain containing 5)
- LMCD1 (LIM and cysteine rich domains 1)
- MAP7 (microtubule associated protein 7)
- MFAP2 (microfibril associated protein 2)
- MMP11 (matrix metallopeptidase 11)
- NFIC (nuclear factor I C)
- PIAS4 (protein inhibitor of activated STAT 4)
- PRPF31 (pre-mRNA processing factor 31)
- PSAP (prosaposin)
- PTMS (parathymosin)
- SYT5 (synaptotagmin 5)
- TGFB2 (transforming growth factor beta 2)

Signature: Breast_Hannemann06_35genes_DCIS_v_IBC
Table 2. List of 35 genes able to discriminate between all DCIS and all invasive samples
